primary pulmonary hypertension 5
Homo sapiens, Rat Genome Database disease ontology annotations

Identifier: DOID:9007822
Synonyms: ATP13A3-RELATED CONDITION; PPH5; Primary Pulmonary Hypertension, 5; Primary Pulmonary Hypertension 5, Autosomal Recessive; PULMONARY HYPERTENSION, PRIMARY, AUTOSOMAL RECESSIVE
Parent terms: is a primary pulmonary hypertension
Evidence codes: IAGP association of genotype and phenotype

Genes annotated directly (1):
- ATP13A3 (ATPase 13A3): IAGP from OMIM; IAGP from ClinVar PMID:25741868; IAGP from ClinVar PMID:28492532
